Libman-Sacks Disease
Homo sapiens, DisGeNET, curated associations

UMLS: C0242380
Class: Disease or Syndrome

Associated genes (58):
- ANXA3 (annexin A3): score 0.30; CTD; 1 papers
- CFB (complement factor B): score 0.30; CTD; 1 papers
- PRDM1 (PR/SET domain 1): score 0.30; CTD; 1 papers
- BLK (BLK proto-oncogene, Src family tyrosine kinase): score 0.30; CTD; 1 papers
- C1QA (complement C1q A chain): score 0.30; CTD; 1 papers
- CAT (catalase): score 0.30; CTD; 1 papers
- SIGLEC6 (sialic acid binding Ig like lectin 6): score 0.30; CTD; 1 papers
- CLU (clusterin): score 0.30; CTD; 1 papers
- CR2 (complement C3d receptor 2): score 0.30; CTD; 0 papers
- CRP (C-reactive protein): score 0.30; CTD; 1 papers
- CSK (C-terminal Src kinase): score 0.30; CTD; 1 papers
- CTLA4 (cytotoxic T-lymphocyte associated protein 4): score 0.30; CTD; 0 papers
- DNASE1 (deoxyribonuclease 1): score 0.30; CTD; 0 papers
- DNASE1L3 (deoxyribonuclease 1L3): score 0.30; CTD; 1 papers
- ETS1 (ETS proto-oncogene 1, transcription factor): score 0.30; CTD; 1 papers
- FCGR2A (Fc gamma receptor IIa): score 0.30; CTD; 1 papers
- FCGR2B (Fc gamma receptor IIb): score 0.30; CTD; 0 papers
- HLA-DQA1 (major histocompatibility complex, class II, DQ alpha 1): score 0.30; CTD; 1 papers
- HLA-DRB1 (major histocompatibility complex, class II, DR beta 1): score 0.30; CTD; 1 papers
- IL4 (interleukin 4): score 0.30; CTD; 1 papers
- IL6 (interleukin 6): score 0.30; CTD; 1 papers
- IL10 (interleukin 10): score 0.30; CTD; 2 papers
- IL12B (interleukin 12B): score 0.30; CTD; 2 papers
- IRF5 (interferon regulatory factor 5): score 0.30; CTD; 2 papers
- ITGAM (integrin subunit alpha M): score 0.30; CTD; 2 papers
- PDCD1 (programmed cell death 1): score 0.30; CTD; 0 papers
- PRL (prolactin): score 0.30; CTD; 1 papers
- PTGS2 (prostaglandin-endoperoxide synthase 2): score 0.30; CTD; 1 papers
- STAT4 (signal transducer and activator of transcription 4): score 0.30; CTD; 2 papers
- TCF7 (transcription factor 7): score 0.30; CTD; 1 papers
- TERT (telomerase reverse transcriptase): score 0.30; CTD; 1 papers
- TLR5 (toll like receptor 5): score 0.30; CTD; 0 papers
- TNFAIP3 (TNF alpha induced protein 3): score 0.30; CTD; 4 papers
- TNFSF4 (TNF superfamily member 4): score 0.30; CTD; 2 papers
- SYNGR1 (synaptogyrin 1): score 0.30; CTD; 1 papers
- SH2B3 (SH2B adaptor protein 3): score 0.30; CTD; 1 papers
- RASGRP1 (RAS guanyl releasing protein 1): score 0.30; CTD; 1 papers
- TNIP1 (TNFAIP3 interacting protein 1): score 0.30; CTD; 2 papers
- IKZF1 (IKAROS family zinc finger 1): score 0.30; CTD; 1 papers
- CD226 (CD226 molecule): score 0.30; CTD; 1 papers
- TREX1 (three prime repair exonuclease 1): score 0.30; CTD; 1 papers
- CLEC16A (C-type lectin domain containing 16A): score 0.30; CTD; 1 papers
- RASGRP3 (RAS guanyl releasing protein 3): score 0.30; CTD; 1 papers
- PTPN22 (protein tyrosine phosphatase non-receptor type 22): score 0.30; CTD; 2 papers
- IL21R (interleukin 21 receptor): score 0.30; CTD; 1 papers
- DEF6 (DEF6 guanine nucleotide exchange factor): score 0.30; CTD; 1 papers
- IRAK4 (interleukin 1 receptor associated kinase 4): score 0.30; CTD; 1 papers
- BLTP3A (bridge-like lipid transfer protein family member 3A): score 0.30; CTD; 1 papers
- PXK (PX domain containing serine/threonine kinase like): score 0.30; CTD; 1 papers
- BANK1 (B cell scaffold protein with ankyrin repeats 1): score 0.30; CTD; 1 papers
- PHRF1 (PHD and ring finger domains 1): score 0.30; CTD; 1 papers
- IL21 (interleukin 21): score 0.30; CTD; 1 papers
- IFIH1 (interferon induced with helicase C domain 1): score 0.30; CTD; 2 papers
- P2RY12 (purinergic receptor P2Y12): score 0.30; CTD; 1 papers
- SLC15A4 (solute carrier family 15 member 4): score 0.30; CTD; 1 papers
- JAZF1 (JAZF zinc finger 1): score 0.30; CTD; 1 papers
- PCNX3 (pecanex 3): score 0.30; CTD; 1 papers
- NCF1 (neutrophil cytosolic factor 1): score 0.30; CTD; 1 papers
